GO term: positive regulation of DNA-templated transcription initiation
Species: Saccharomyces cerevisiae S288C
Database: Gene Ontology annotations
Description: Any process that activates or increases the frequency, rate or extent of DNA-templated transcription initiation.
Identifier: GO:2000144
Synonyms: positive regulation of DNA-dependent transcription, initiation; positive regulation of DNA-templated transcription, initiation; positive regulation of initiation of DNA-dependent transcription; positive regulation of transcription initiation, DNA-dependent
Parent terms: is a positive regulation of DNA-templated transcription; is a regulation of DNA-templated transcription initiation
Regulates: positively regulates DNA-templated transcription initiation
Child terms with annotated genes: positive regulation of transcription initiation by RNA polymerase II (38)
Aspect: biological process
Evidence codes: IMP mutant phenotype

Genes annotated directly (1):
- TAF6 (TATA-binding protein-associated factor TAF6): involved in, IMP PMID:29485702

Further genes annotated to more specific terms (38):
TOA2, GAL11, MED11, RGR1, MED2, SGF73, RPT3, DST1, MED7, DEF1, CSE2, RPT6, PGD1, SPT16, POB3, SRB5, SRB7, RPT1, SRB4, TOA1, MED1, ESS1, GCN4, MED4, RPT5,
MED8, SIN4, NUT1, SRB2, ROX3, NUT2, SUB1, SRB6, XRN1, MED6, DCP2, SOH1, RPT4
